Organism: Homo sapiens
Source: Harmonizome dataset COSMIC Cell Line Gene Mutation Profiles
Set type: cell line
Association: gene-cell line associations by mutation of gene in cell line
Measurement: gene mutation by data aggregation

Genes (754):
ABCA10, ABCA13, ABCA4, ABCB11, ABCB4, ABCB5, ABCC4, ABCC9, ABCD3, ACACA, ACE2, ACOD1, ACRBP, ACSM2A, ACSS2, ACY3, ADAD1, ADAM23, ADAMTS20, ADAMTS7, ADAMTSL1, ADAMTSL2, ADAMTSL5, ADD3, ADGRG4,
ADORA2A, AGK, AGXT2, AHCTF1, AHDC1, AHNAK, AK9, ALAD, ALDH6A1, ALDOB, ALMS1, AMER3, AMHR2, ANK3, ANKEF1, ANKIB1, ANKRD30A, ANKRD36C, ANKRD45, ANKZF1, ANO2, ANO9, ANTXR2, AP1AR, AP3B1,
APC, API5, APOB, APOBEC3F, APOL5, ARFGEF2, ARMC8, ARVCF, ASTN1, ATN1, ATP13A5, ATP1A2, ATP1A4, ATP6V0A4, ATP8B1, ATXN7L3, AUP1, AXIN2, AXL, BBS2, BCAM, BCAT1, BCL11A, BHMT2, BIN3,
BLK, BMAL1, BMAL2, BOC, BRAF, BRIP1, BTN1A1, C1S, C2CD3, C3, CA12, CACHD1, CACNA1C, CACNA1G, CACNA1H, CACNA2D4, CADM2, CADPS, CAPN3, CARD11, CARM1, CASR, CATSPERB, CATSPERG, CCDC15,
CCDC7, CCNB2, CCT8L2, CD163, CD200, CDC20B, CDH23, CDH24, CDK12, CDKN2A, CELF4, CENPC, CEP295, CER1, CERKL, CFAP44, CGN, CGNL1, CHN1, CHRD, CHRNA4, CIT, CKMT1A, CLEC16A, CLUH,
CMTM4, CMTR2, CNGA1, CNTLN, CNTROB, COL11A2, COL27A1, COL4A5, COL6A3, COL6A6, COL9A1, COPA, CPE, CPEB3, CPZ, CR1, CRIPT, CRISPLD1, CRY2, CSMD1, CSMD3, CTNNA1, CUL2, CWC25, CXCL12,
CYP19A1, CYP21A2, CYP2C18, CYP4V2, CYP7B1, CYTIP, DAGLA, DCAF15, DCDC1, DCHS2, DDX1, DDX12P, DDX47, DENND5B, DHRS9, DISP2, DISP3, DLGAP2, DLX2, DNAAF5, DNAH11, DNAH17, DNAH2, DNAH5, DNAH6,
DNAH7, DNAH8, DNAH9, DNAJB7, DOCK1, DPP10, DPY19L3, DPYD, DRC7, DRG2, DSG2, DST, DTX2, DUOX1, DUXA, DVL3, ECD, EDAR, EDC4, EEF1DP1, EFEMP1, EFR3B, EHBP1L1, EHD4, EIF4ENIF1,
EIF4G1, ELAPOR1, ELAPOR2, ELAVL2, ELAVL4, ELMO1, EMILIN3, EML6, EPHA5, EPHA7, EPM2A, ESRRB, F8, FAM131B, FAM90A1, FANCD2, FAT2, FAT4, FBLN5, FBXO10, FCRL3, FCRL6, FER1L5, FIGN, FLT1,
FOXA3, FOXC2, FOXK2, FRG1, FRY, FSIP2, GABRA1, GABRA3, GABRA4, GABRB1, GABRQ, GALNT1, GALNT12, GALNT13, GAPDH, GBA1LP, GBP4, GCAT, GCKR, GCNT4, GDAP1L1, GGA1, GIGYF1, GIPC2, GJA4,
GJD3, GLB1L2, GLRB, GNA13, GNAT1, GNB4, GOSR2, GPR37, GPRIN3, GREB1, GRIA3, GRID2, GRIK5, GRIP2, GRM2, GRM7, GSDMD, GYS2, H2AZP2, HAUS8, HCFC2, HELLS, HGD, HHAT, HHLA2,
HKDC1, HLA-DQA1, HLA-DRB5, HLA-G, HMCN1, HOOK3, HORMAD1, HPGDS, HYDIN, IFT70A, IGLL5, IL17C, IL1R2, INPP5J, IRS4, IRX4, ITGA11, ITGA6, ITGAD, ITGB2, ITIH2, ITM2C, KANSL1, KAT7, KCNA10,
KCNB2, KCNC4, KCNH7, KCNJ3, KCNJ4, KCNMA1, KCNQ1, KCNQ2, KCNQ3, KCTD2, KCTD4, KDM6B, KERA, KHDC4, KIAA0825, KIAA1549, KIAA1671, KIF1A, KIF2A, KIF2B, KIF7, KLF15, KLHL14, KLK4, KLRC1,
KMT2D, KNL1, KRABD3, KRT14, KRT17, KRT71, LAMA1, LAMB4, LAPTM5, LARGE2, LBR, LCE1A, LECT2, LETMD1, LHFPL3, LILRA1, LILRB5, LIMCH1, LIMK1, LMBRD1, LMF1, LMOD3, LMTK2, LOXHD1, LRP1B,
LRP2, LRP5, LRRCC1, LRRK1, LTK, MACF1, MAGEA12, MAGEE1, MAN2A1, MAP2K3, MAP3K13, MAP3K5, MAPKBP1, MARCHF3, MARK3, MARVELD2, MATN2, MATR3, MBD5, MCTP1, MECP2, MED14, MEP1A, MGAM, MGAT4A,
MIA3, MICAL2, MIER2, MIF4GD, MKI67, MKRN1, MMAA, MON1B, MORN1, MRGPRE, MROH2B, MROH7, MRPL33, MRPS5, MS4A4E, MTF2, MTMR11, MTUS2, MUC12, MUC16, MUC4, MYBL1, MYH1, MYH15, MYH8,
MYLK, MYO15A, MYO16, MYO1F, MYO1G, MYOM2, MYPN, MYRIP, N4BP2, NACA, NBAS, NBEA, NBPF14, NCAM2, NCKAP1L, NCOA3, NCOA5, NDNF, NDRG4, NDUFAF4, NETO1, NFASC, NFXL1, NIF3L1, NLRC4,
NLRP1, NLRP6, NME5, NME8, NMUR2, NOBOX, NOP58, NOTCH2, NPY1R, NR4A3, NRXN3, NTRK3, NUP88, NWD1, NWD2, NYNRIN, OBSCN, OR10A4, OR10J1, OR13F1, OR1C1, OR2A5, OR2AJ1, OR2G6, OR2L13,
OR2M3, OR2W3, OR4D2, OR4K14, OR51J1, OR52E8, OR56A4, OR5K1, OR6K2, OR6N1, OR7A5, OR9G4, P2RX3, P3H1, PALD1, PAPPA2, PARD3B, PARL, PBXIP1, PCDH11X, PCDH18, PCDH19, PCDHA3, PCDHB1, PCDHB18P,
PCDHGA12, PCNT, PCSK5, PDE1A, PDE1C, PDE4B, PDZD4, PER2, PHF2, PI4KA, PIAS3, PKD1L2, PKDREJ, PKHD1L1, PKP2, PLCB1, PLD1, PLEKHG2, PLEKHG3, PLEKHG6, PLXNA4, PNMA8B, PNPO, POLR1G, POTEG,
POTEM, PPP1R12B, PPP1R3A, PPP2R1A, PPP4R4, PPRC1, PRAME, PRDM14, PRG4, PRMT8, PROX1, PRPF6, PRSS1, PRTG, PSEN1, PSPC1, PTGFR, PTPN13, PTPN3, PTPRD, PTPRG, PUM1, PYGB, PYGO2, PYROXD2,
RAB11FIP1, RAB30, RAB37, RABEP2, RABGAP1L, RACGAP1, RAPGEF2, RBM46, RBM47, RECQL5, REST, RGPD4, RIF1, RIN3, RNF175, RNF213, ROBO2, ROR2, ROS1, RRBP1, RSKR, RSPO2, RXRB, RYR1, RYR2,
RYR3, S100PBP, SAMD9, SC5D, SCAF1, SCAF8, SCN10A, SCN3A, SCN5A, SCN8A, SCUBE1, SELE, SEM1, SEMG1, SENP2, SENP3, SERPINB11, SERPINB13, SERPINI2, SETBP1, SEZ6L, SFRP5, SFTPA2, SGCZ, SH3BP1,
SH3GLB1, SHANK2, SIRPB1, SKOR1, SLAMF7, SLC16A3, SLC16A7, SLC17A9, SLC37A3, SLC38A12, SLC49A4, SLC52A3, SLC5A6, SLC6A11, SLC6A15, SLC7A11, SLC8A3, SLC9C2, SLCO1B3, SLCO1B7, SLF2, SLIT2, SLMAP, SMARCAD1, SMG1,
SMTN, SNAP25, SNAPC3, SNTG1, SNX25, SORCS3, SPATA20, SPATA31F1, SPECC1, SPEF1, SPEF2, SPHK2, SPOCK1, SPRR1A, SPTAN1, SPTBN5, SREBF1, SRGN, SRPK1, SSBP3, ST6GAL2, STAB2, STAG2, STK24, STX17,
SVEP1, SYK, SYMPK, SYN1, SYNE1, SYT10, SYT15, SYTL3, TAAR2, TAF1L, TAFA4, TANGO2, TAS2R38, TAX1BP1, TBC1D21, TCHHL1, TDRD6, TEK, TELO2, TET3, TEX14, TG, TGFBI, THBS1, THSD4,
TIPE3, TKTL1, TLR3, TMCO4, TMEM132B, TMEM170A, TMEM175, TMEM41B, TMEM87B, TMF1, TMPRSS13, TMTC1, TNK2, TNS3, TOGARAM2, TOX3, TP53, TPRG1, TPTE2, TRAPPC8, TRDN, TRHDE, TRIM23, TRIM45, TRIM71,
TRIOBP, TRPC3, TRPC4, TRPV3, TSG101, TSPAN5, TST, TTC28, TTC39B, TTN, TUBA1B, TUBA3E, TUT7, TYK2, UBR1, UBR3, UGDH, UGT2A1, UGT2B28, UMODL1, UNC13C, UNC5A, UNC5D, UNC80, USF3,
USP18, USP24, USP28, USP33, USP43, USP54, UTP20, VAPB, VAV1, VCX, VWF, WDFY4, WDR12, WDR3, WDR87, WIPI2, WNK3, WNT8A, WWOX, YIPF1, ZBED2, ZBTB11, ZC3H6, ZDBF2, ZFP30,
ZFP64, ZFR2, ZFYVE19, ZHX3, ZMYND8, ZNF208, ZNF230, ZNF277, ZNF354C, ZNF385C, ZNF423, ZNF425, ZNF534, ZNF573, ZNF587, ZNF598, ZNF638, ZNF669, ZNF705G, ZNF724, ZNF835, ZNF837, ZNF99, ZP2, ZP4,
ZSCAN2, ZSWIM8, ZXDC, ZZEF1

Gene list: 451LU
